I-kappaB phosphorylation
Homo sapiens, Gene Ontology annotations

The process of introducing a phosphate group into an inhibitor of kappa B (I-kappaB) protein. Phosphorylation of I-kappaB targets I-kappaB for ubiquitination and proteasomal degradation, thus releasing bound NF-kappaB dimers, which can translocate to the nucleus to bind DNA and regulate transcription.

Identifier: GO:0007252
Synonyms: IkappaB phosphorylation; IKB phosphorylation; inhibitor of kappaB phosphorylation; inhibitor of NF-kappaB phosphorylation
Parent terms: is a protein phosphorylation; part of canonical NF-kappaB signal transduction
Aspect: biological process
Evidence codes: IDA direct assay; TAS traceable author statement

Genes annotated directly (2):
- PRDX4 (peroxiredoxin 4): involved in, TAS PMID:9388242
- MAP3K7 (mitogen-activated protein kinase kinase kinase 7): involved in, IDA PMID:11460167
